Organism: Rattus norvegicus
Source: Gene Ontology annotations
Aspect: biological process
Evidence codes: IBA biological aspect of ancestor; IDA direct assay; IEA electronic annotation; ISO sequence orthology; ISS sequence or structural similarity; NAS non-traceable author statement; TAS traceable author statement

Genes annotated directly (15):
- Chp1 (calcineurin-like EF-hand protein 1): involved in, IDA PMID:8626580
- Anxa7 (annexin A7): involved in, IDA PMID:15904872
- Ctbp1 (C-terminal binding protein 1): involved in, TAS PMID:12805226
- Vamp8: involved in, IDA PMID:19109692
- Stx3 (syntaxin 3): involved in, IDA PMID:19109692; IEA
- Dcstamp (dendrocyte expressed seven transmembrane protein): involved in, ISO
- Vps33b (VPS33B, late endosome and lysosome associated): involved in, ISO
- Uso1 (USO1 vesicle transport factor): involved in, IDA PMID:7831324; IBA
- Snap23 (synaptosome associated protein 23): involved in, IDA PMID:19109692
- Huwe1 (HECT, UBA and WWE domain containing E3 ubiquitin protein ligase 1): involved in, IBA
- Stx4 (syntaxin 4): involved in, IDA PMID:19109692; IEA
- Nsfl1c (NSFL1 cofactor): involved in, IDA PMID:12146947
- Hace1 (HECT domain and ankyrin repeat containing, E3 ubiquitin protein ligase 1): involved in, ISS; IBA; IEA; ISO
- Vamp2: acts upstream of or within, ISO
- Napa (NSF attachment protein alpha): involved in, NAS PMID:9267032

Genes annotated directly: involved in, IEA (11):
Bet1l Opa1 Pick1 Snap25 Snap91 Stx16 Stx18 Stx19 Use1 Vamp4 Vti1a

Shown not to apply (2):
- Gm2a (ganglioside GM2 activator): involved in, IDA PMID:8948454
- Nploc4 (NPL4 homolog, ubiquitin recognition factor): involved in, IDA PMID:10811609

Further genes annotated to more specific terms (101):
- Dysf (dysferlin)
- Snapin (SNAP-associated protein)
- Yipf7 (Yip1 domain family, member 7)
- Stx7 (syntaxin 7)
- Vamp3
- Snca (synuclein alpha)
- Rab34 (RAB34, member RAS oncogene family)
- Diaph3 (diaphanous-related formin 3)
- Tmem175 (transmembrane protein 175)
- Atp13a2 (ATPase cation transporting 13A2)
- Plekhm1 (pleckstrin homology and RUN domain containing M1)
- Rubcnl (rubicon like autophagy enhancer)
- Yipf5 (Yip1 domain family, member 5)
- Kiaa0319l (KIAA0319 like)
- Vps41 (VPS41 subunit of HOPS complex)
- Syt7 (synaptotagmin 7)
- Rab14 (RAB14, member RAS oncogene family)
- Stx1b (syntaxin 1B)
- Snap29 (synaptosome associated protein 29)
- Vps39 (VPS39 subunit of HOPS complex)
- Stx2 (syntaxin 2)
- Stx1a (syntaxin 1A)
- Syt11 (synaptotagmin 11)
- Rab7a (RAB7A, member RAS oncogene family)
- Rab39a (RAB39A, member RAS oncogene family)
- Pip4k2b (phosphatidylinositol-5-phosphate 4-kinase type 2 beta)
- Myh10 (myosin heavy chain 10)
- Nkd2 (NKD inhibitor of WNT signaling pathway 2)
- Pikfyve (phosphoinositide kinase, FYVE-type zinc finger containing)
- Sox30 (SRY-box transcription factor 30)
- Epg5 (ectopic P-granules 5 autophagy tethering factor)
- Tom1
- Stxbp6 (syntaxin binding protein 6)
- Cln3 (CLN3 lysosomal/endosomal transmembrane protein, battenin)
- Atl1 (atlastin GTPase 1)
- Trarg1 (trafficking regulator of GLUT4 (SLC2A4) 1)
- Stxbp1 (syntaxin binding protein 1)
- Syt4 (synaptotagmin 4)
- Stx8 (syntaxin 8)
- Vamp7
- C9orf72 (C9orf72, member of C9orf72-SMCR8 complex)
- Ykt6 (YKT6 vesicular SNARE protein)
- Stx12 (syntaxin 12)
- Yipf4 (Yip1 domain family, member 4)
- Vps11 (VPS11 core subunit of CORVET and HOPS complexes)
- Atl2 (atlastin GTPase 2)
- Rab2a (RAB2A, member RAS oncogene family)
- Vps16 (VPS16 core subunit of CORVET and HOPS complexes)
- Ankfy1 (ankyrin repeat and FYVE domain containing 1)
- Bnip1 (BCL2 interacting protein 1)
- Vps33a (VPS33A core subunit of CORVET and HOPS complexes)
- Tprg1l (tumor protein p63 regulated 1-like)
- Chmp3 (charged multivesicular body protein 3)
- Samd9l (sterile alpha motif domain containing 9 like)
- Vps4a (vacuolar protein sorting 4 homolog A)
- Cltrn (collectrin, amino acid transport regulator)
- Vps18 (VPS18 core subunit of CORVET and HOPS complexes)
- Syt1 (synaptotagmin 1)
- Myh9 (myosin, heavy chain 9)
- Vcpip1 (valosin containing protein interacting protein 1)
- Pla2g5 (phospholipase A2, group V)
- Rufy4 (RUN and FYVE domain containing 4)
- Bet1
- Uvrag (UV radiation resistance associated)
- Eea1 (early endosome antigen 1)
- Snap47 (synaptosome associated protein 47)
- Rab8a (RAB8A, member RAS oncogene family)
- Rab20 (RAB20, member RAS oncogene family)
- Vav3 (vav guanine nucleotide exchange factor 3)
- Vti1b (vesicle transport through interaction with t-SNAREs 1B)
- Prrt2 (proline-rich transmembrane protein 2)
- Syde1 (synapse defective Rho GTPase activating protein 1)
- Stx6 (syntaxin 6)
- Tlk1 (tousled-like kinase 1)
- Atl3 (atlastin GTPase 3)
- C2cd5 (C2 calcium-dependent domain containing 5)
- Gosr1 (golgi SNAP receptor complex member 1)
- Unc13a (unc-13 homolog A)
- Rab7b (Rab7b, member RAS oncogene family)
- Stx11 (syntaxin 11)
- Gnai3 (G protein subunit alpha i3)
- Vps8 (VPS8 subunit of CORVET complex)
- Arl8b (ARF like GTPase 8B)
- Rufy1 (RUN and FYVE domain containing 1)
- Sec22b (SEC22 homolog B, vesicle trafficking protein)
- Vamp9
- Vamp1
- Spg11 (SPG11 vesicle trafficking associated, spatacsin)
- Samd9 (sterile alpha motif domain containing 9)
- Rab4b (RAB4B, member RAS oncogene family)
- Stx5 (syntaxin 5)
- Cav2 (caveolin 2)
- Stx17 (syntaxin 17)
- Stxbp2 (syntaxin binding protein 2)
- Ctsl (cathepsin L)
- Gosr2 (golgi SNAP receptor complex member 2)
- Tgfbrap1 (transforming growth factor, beta receptor associated protein 1)
- Fer1l5 (fer-1-like family member 5)
- Lmx1b (LIM homeobox transcription factor 1 beta)
- Gas6 (growth arrest specific 6)
- Pip4k2a (phosphatidylinositol-5-phosphate 4-kinase type 2 alpha)

GO term: membrane fusion
The membrane organization process that joins two lipid bilayers to form a single membrane.
Identifier: GO:0061025
Synonyms: cellular membrane fusion
Parent terms: is a membrane organization
Child terms with annotated genes: membrane fusion involved in acrosome reaction (1); fusion of virus membrane with host plasma membrane (2); organelle membrane fusion (108)
